PTPN6 (Homo sapiens): relations recorded in curated interaction databases

PTPN6 interacts with AATK (IntAct/BioGRID) [PMID 28065597]; ABL1 (BioGRID/HPRD) [PMID 8692915, 12468540]; ACTN1 (HPRD) [PMID 15070900]; ACTN4 (HPRD) [PMID 15070900]; AIMP1 (BioGRID) [PMID 26344197]; AKAP9 (IntAct/BioGRID) [PMID 31980649]; ALYREF (BioGRID) [PMID 28675297]; ANXA1 (IntAct) [PMID 23754495]; ASCC3 (BioGRID) [PMID 28675297]; BCR (BioGRID/HPRD) [PMID 9211920, 9788431, 27432908]; BLNK (BioGRID/HPRD) [PMID 10903736, 11356834]; BRIX1 (BioGRID) [PMID 27432908]; BTLA (IntAct/HPRD) [PMID 12796776, 14652006]; C7orf50 (BioGRID) [PMID 28675297]; C8orf33 (IntAct/BioGRID) [PMID 27432908, 31980649]; CAMK1 (IntAct/DIP) [PMID 25915125]; CASP8 (IntAct) [PMID 18086677]; CAV1 (BIND/IntAct/BioGRID/HPRD) [PMID 12176037]; CBL (BioGRID/HPRD) [PMID 12176909]; CCDC88A (BioGRID) [PMID 21799016]; CD22 (IntAct/BioGRID/HPRD) [PMID 7618087, 8627166, 9480991, 9890995, 10228003, 11356834 and 1 more]; CD244 (IntAct) [PMID 11489943, 24642916]; CD247 (HPRD) [PMID 14672952]; CD300A (IntAct) [PMID 11489943]; CD300LF (IntAct/BioGRID/HPRD) [PMID 15549731].
PTPN6 interacts with CD33 (IntAct/BioGRID/HPRD) [PMID 10206955, 10556798, 17947393, 24216507]; CD37 (IntAct) [PMID 22624718]; CD5 (BioGRID/HPRD) [PMID 10082557, 10540344]; CD72 (BioGRID/HPRD) [PMID 9590210, 11114375, 11356834, 12882840]; CD79A (HPRD) [PMID 7539038]; CD79B (HPRD) [PMID 7539038]; CDC5L (BioGRID) [PMID 28675297]; CDC73 (BioGRID) [PMID 28675297, 35938192]; CDH2 (IntAct) [PMID 19167335]; CDK1 (BioGRID) [PMID 14699166]; CDK9 (BioGRID) [PMID 35938192]; CEACAM1 (HPRD) [PMID 9867848]; CKAP5 (BioGRID) [PMID 28675297]; CLEC12A (BioGRID) [PMID 15238421]; CLEC4A (HPRD) [PMID 11178971]; CLTCL1 (BioGRID) [PMID 27432908]; CNKSR1 (BioGRID) [PMID 34187934]; CSF2RB (IntAct/BioGRID/HPRD) [PMID 7528537, 8246974, 9162089]; CTNNB1 (HPRD) [PMID 12571228]; CTNND1 (BioGRID/HPRD) [PMID 10835420]; CTR9 (BioGRID) [PMID 28675297, 35938192]; CUZD1 (HPRD) [PMID 12361947]; CXCR4 (BioGRID/HPRD) [PMID 10506573]; DARS1 (BioGRID) [PMID 26344197]; DDX27 (BioGRID) [PMID 28675297].
PTPN6 interacts with DDX39A (BioGRID) [PMID 32393512]; DDX54 (BioGRID) [PMID 28675297]; DHX29 (BioGRID) [PMID 28675297]; DIMT1 (BioGRID) [PMID 27432908, 28675297]; DOK1 (HPRD) [PMID 10585470]; DUSP18 (IntAct/BioGRID) [PMID 27880917]; DUSP22 (IntAct/BioGRID) [PMID 28330616]; EBNA1BP2 (BioGRID) [PMID 27432908, 28675297]; EGFR (IntAct/BioGRID/HPRD) [PMID 7673163, 9733788, 22973453, 25187647, 28065597]; EIF2S2 (BioGRID) [PMID 28675297]; EPOR (IntAct/BioGRID/HPRD) [PMID 7228577, 7528537, 7528577, 7889566]; ERBB2 (IntAct/BioGRID) [PMID 22973453, 28065597]; ERBB3 (IntAct/BioGRID) [PMID 22973453, 28065597]; ERBB4 (IntAct/BioGRID) [PMID 22973453, 28065597]; ESR1 (IntAct/HPRD) [PMID 7539106]; EXOSC10 (BioGRID) [PMID 28675297]; FAS (HPRD) [PMID 11786908]; FCGR2B (IntAct/BioGRID/HPRD) [PMID 7716523, 8577729, 9148918, 9603468]; FCRL3 (BioGRID) [PMID 12051764]; FGFR2 (IntAct/BioGRID) [PMID 12887919, 28065597]; FGFR4 (IntAct/BioGRID) [PMID 28065597]; FGFRL1 (BioGRID) [PMID 23640895]; FHL3 (IntAct/BioGRID) [PMID 25416956]; FLT3 (HPRD) [PMID 15831474]; GAB2 (BioGRID/HPRD) [PMID 11812650, 11895767].
PTPN6 interacts with GADD45GIP1 (BioGRID) [PMID 27432908]; GHR (HPRD) [PMID 9632636]; GRB2 (IntAct/BioGRID/HPRD) [PMID 8632004, 10660620, 10747947, 11964172, 14551136, 25535246]; H1-10-AS1 (BioGRID) [PMID 27432908]; H2AC4 (BioGRID) [PMID 35938192]; H2AC8 (BioGRID) [PMID 35938192]; H2BC3 (BioGRID) [PMID 35938192]; H3C1 (BioGRID) [PMID 35938192]; H3C10 (BioGRID) [PMID 35938192]; H3C11 (BioGRID) [PMID 35938192]; H3C12 (BioGRID) [PMID 35938192]; H3C2 (BioGRID) [PMID 35938192]; H3C3 (BioGRID) [PMID 35938192]; H3C4 (BioGRID) [PMID 35938192]; H3C6 (BioGRID) [PMID 35938192]; H3C7 (BioGRID) [PMID 35938192]; H3C8 (BioGRID) [PMID 35938192]; H4C1 (BioGRID) [PMID 35938192]; H4C11 (BioGRID) [PMID 35938192]; H4C12 (BioGRID) [PMID 35938192]; H4C13 (BioGRID) [PMID 35938192]; H4C14 (BioGRID) [PMID 35938192]; H4C15 (BioGRID) [PMID 35938192]; H4C16 (BioGRID) [PMID 35938192]; H4C2 (BioGRID) [PMID 35938192].
PTPN6 interacts with H4C3 (BioGRID) [PMID 35938192]; H4C4 (BioGRID) [PMID 35938192]; H4C5 (BioGRID) [PMID 35938192]; H4C6 (BioGRID) [PMID 35938192]; H4C8 (BioGRID) [PMID 35938192]; H4C9 (BioGRID) [PMID 35938192]; HNRNPA1L2 (BioGRID) [PMID 28675297]; HOXA10 (BioGRID/HPRD) [PMID 12145285]; IFNAR1 (HPRD) [PMID 9029147]; IGF1R (IntAct/BioGRID) [PMID 28065597]; IL2RB (HPRD) [PMID 9520455]; IL4R (IntAct/BioGRID/HPRD) [PMID 9392697, 10358772, 11714803, 27742835]; IL6ST (BioGRID/HPRD) [PMID 10800945]; INSR (IntAct/BioGRID/HPRD) [PMID 7512963, 28065597]; IRS2 (HPRD) [PMID 12198247]; IRS4 (HPRD) [PMID 12774026]; ITGA1 (BioGRID) [PMID 12887919]; JAK1 (BioGRID/HPRD) [PMID 7629131]; JAK2 (BioGRID/HPRD) [PMID 8943354, 10772872]; JAK3 (HPRD) [PMID 9520455]; KDR (IntAct/BioGRID/HPRD) [PMID 9405464, 12887919, 18377662, 28065597, 28183800]; KHDRBS1 (IntAct/HPRD) [PMID 9045636]; KIR2DL1 (IntAct) [PMID 8691146]; KIR2DL3 (IntAct) [PMID 8574854, 8648092, 8691154, 9148918]; KIR2DL5A (HPRD) [PMID 15187115].
PTPN6 interacts with KIT (IntAct/BioGRID/HPRD) [PMID 7684496, 9528781, 12614164]; KLK10 (BioGRID) [PMID 33961781]; KLRB1 (HPRD) [PMID 10229828]; KLRC1 (HPRD) [PMID 9485206]; LAIR1 (IntAct/BioGRID/HPRD) [PMID 9285412, 10660620, 10764762, 10903717, 11160222, 15703304]; LAT (BioGRID) [PMID 27221712]; LCK (IntAct/BioGRID/HPRD) [PMID 8114715, 10617656, 11294838, 19167335]; LCP2 (BioGRID/HPRD) [PMID 8760799, 9765283]; LEO1 (BioGRID) [PMID 28675297, 35938192]; LIFR (BioGRID/HPRD) [PMID 10800945]; LILRB1 (IntAct/BioGRID) [PMID 9842885, 18802077]; LILRB2 (IntAct/BioGRID/HPRD) [PMID 9531263, 9842885, 18802077]; LILRB3 (IntAct) [PMID 18802077]; LILRB4 (IntAct/HPRD) [PMID 9151699, 18802077]; LMTK2 (IntAct/BioGRID) [PMID 28065597]; LYN (IntAct/BioGRID/HPRD) [PMID 10574931, 10871605, 19171907, 22624718]; MACROD1 (BioGRID) [PMID 27432908]; MAGED2 (BioGRID) [PMID 33961781]; MAP3K4 (IntAct) [PMID 15601262]; MAX (BIND) [PMID 12808131]; MPIG6B (IntAct/BioGRID/HPRD) [PMID 11544253]; MS4A2 (HPRD) [PMID 9379041]; MYC (BIND) [PMID 12808131]; MYH9 (HPRD) [PMID 12705885]; NCL (BioGRID) [PMID 28675297].
PTPN6 interacts with NFAT5 (IntAct/DIP) [PMID 20351292]; NME1 (IntAct/BioGRID) [PMID 31980649]; NMNAT1 (BioGRID) [PMID 27432908]; NOP2 (BioGRID) [PMID 28675297]; NOS1 (BioGRID/HPRD) [PMID 11511520]; NSUN7 (IntAct/BioGRID) [PMID 26186194, 28514442, 33961781]; NTRK1 (IntAct/BioGRID) [PMID 15557341, 29715200]; NUDT16 (BioGRID) [PMID 27432908]; OLIG1 (IntAct/BioGRID) [PMID 25814554]; PA2G4 (BioGRID) [PMID 27432908]; PAF1 (BioGRID) [PMID 35938192]; PAG1 (BioGRID/HPRD) [PMID 10790433]; PANK4 (BioGRID) [PMID 22939629]; PDCD1 (IntAct) [PMID 15240681]; PDGFRB (IntAct/BioGRID) [PMID 9452499, 19167335]; PDK1 (BioGRID) [PMID 19591923]; PECAM1 (IntAct/BioGRID/HPRD) [PMID 9774457, 10350061]; PEX2 (BioGRID) [PMID 28675297]; PFKP (BioGRID) [PMID 26344197]; PIK3R1 (IntAct/BioGRID/HPRD) [PMID 9065461, 9452499, 10358772, 10488096, 11160222, 11337495]; PILRA (IntAct/BioGRID/HPRD) [PMID 10660620, 10903717]; PILRB (HPRD) [PMID 9632768, 11812650]; PLCG1 (BioGRID) [PMID 27221712]; PLCG2 (BioGRID) [PMID 27221712]; PLEKHA2 (BioGRID) [PMID 19786618].
PTPN6 interacts with POLR2A (BioGRID) [PMID 35938192]; PPP1CA (IntAct) [PMID 25785436]; PRKCA (HPRD) [PMID 15269224]; PRKCD (BioGRID/HPRD) [PMID 11723252]; PRRC2A (BioGRID) [PMID 28675297]; PSMC5 (IntAct/BioGRID) [PMID 28330616]; PSMD1 (IntAct/BioGRID) [PMID 28330616]; PSMD11 (IntAct/BioGRID) [PMID 28330616]; PSMD13 (IntAct/BioGRID) [PMID 28330616]; PSMD2 (IntAct/BioGRID) [PMID 28330616]; PSMD3 (IntAct/BioGRID) [PMID 28330616]; PSMD4 (IntAct/BioGRID) [PMID 28330616]; PSMD7 (IntAct/BioGRID) [PMID 28330616]; PTDSS1 (IntAct/BioGRID) [PMID 31980649]; PTK2 (IntAct/BioGRID) [PMID 25814554]; PTK2B (BioGRID/HPRD) [PMID 10521452, 10747947]; PTK7 (IntAct/BioGRID) [PMID 28065597]; PTPN1 (BioGRID) [PMID 28675297]; PTPN11 (BioGRID/HPRD) [PMID 8541543, 27432908]; PTPN12 (IntAct/BioGRID) [PMID 27432908, 28514442, 31980649, 33961781]; PTPN2 (BioGRID) [PMID 26344197]; PTPN20 (BioGRID) [PMID 28675297]; PTPRC (HPRD) [PMID 10228003]; PWP1 (BioGRID) [PMID 28675297]; RBM28 (BioGRID) [PMID 28675297].
PTPN6 interacts with RIGI (BioGRID) [PMID 32513696]; RNF38 (BioGRID) [PMID 30112836]; RNF6 (BioGRID) [PMID 29288235, 30496760]; ROR1 (IntAct/BioGRID) [PMID 28065597]; ROR2 (IntAct/BioGRID) [PMID 28065597]; ROS1 (IntAct/BioGRID/HPRD) [PMID 11266449, 17416557]; RPAP1 (BioGRID) [PMID 31980649]; RPF2 (BioGRID) [PMID 27432908]; RPL10 (IntAct/BioGRID) [PMID 28675297, 31980649]; RPL10A (BioGRID) [PMID 28675297]; RPL10L (IntAct/BioGRID) [PMID 31980649]; RPL11 (IntAct/BioGRID) [PMID 31980649]; RPL12 (IntAct/BioGRID) [PMID 31980649]; RPL13 (IntAct/BioGRID) [PMID 28675297, 31980649]; RPL13A (IntAct/BioGRID) [PMID 31980649]; RPL14 (IntAct/BioGRID) [PMID 31980649]; RPL15 (IntAct/BioGRID) [PMID 31980649]; RPL17 (BioGRID) [PMID 28675297]; RPL18 (IntAct/BioGRID) [PMID 31980649]; RPL18A (IntAct/BioGRID) [PMID 27432908, 31980649]; RPL19 (IntAct/BioGRID) [PMID 31980649]; RPL21 (IntAct/BioGRID) [PMID 28675297, 31980649]; RPL22 (IntAct/BioGRID) [PMID 31980649]; RPL22L1 (BioGRID) [PMID 27432908]; RPL23A (IntAct/BioGRID) [PMID 28675297, 31980649].
PTPN6 interacts with RPL26 (IntAct/BioGRID) [PMID 31980649]; RPL27 (IntAct/BioGRID) [PMID 31980649]; RPL28 (IntAct/BioGRID) [PMID 31980649]; RPL29 (IntAct/BioGRID) [PMID 31980649]; RPL30 (BioGRID) [PMID 27432908]; RPL32 (IntAct/BioGRID) [PMID 28675297, 31980649]; RPL34 (IntAct/BioGRID) [PMID 31980649]; RPL35 (IntAct/BioGRID) [PMID 31980649]; RPL35A (IntAct/BioGRID) [PMID 27432908, 28675297, 31980649]; RPL36 (IntAct/BioGRID) [PMID 31980649]; RPL36AL (BioGRID) [PMID 27432908]; RPL37 (IntAct/BioGRID) [PMID 31980649]; RPL37A (IntAct/BioGRID) [PMID 27432908, 31980649]; RPL39 (IntAct/BioGRID) [PMID 31980649]; RPL39P5 (IntAct) [PMID 31980649]; RPL4 (IntAct/BioGRID) [PMID 28675297, 31980649]; RPL5 (IntAct/BioGRID) [PMID 28675297, 31980649]; RPL6 (IntAct/BioGRID) [PMID 31980649]; RPL7 (IntAct/BioGRID) [PMID 31980649]; RPL7A (IntAct/BioGRID) [PMID 28675297, 31980649]; RPL7L1 (BioGRID) [PMID 27432908]; RPL8 (IntAct/BioGRID) [PMID 31980649]; RPP30 (BioGRID) [PMID 27432908]; RPS10P5 (BioGRID) [PMID 27432908, 28675297]; RPS17 (BioGRID) [PMID 28675297].
PTPN6 interacts with RPS19BP1 (BioGRID) [PMID 27432908]; RRP15 (IntAct/BioGRID) [PMID 31980649]; RRP1B (BioGRID) [PMID 28675297]; RRS1 (BioGRID) [PMID 27432908]; RTF1 (BioGRID) [PMID 35938192]; SAMD4B (BioGRID) [PMID 22939629]; SH3BP2 (IntAct) [PMID 16649996]; SHC1 (HPRD) [PMID 8541543]; SIGLEC10 (IntAct/HPRD) [PMID 12163025]; SIGLEC11 (BioGRID/HPRD) [PMID 11986327]; SIGLEC12 (HPRD) [PMID 11328818]; SIGLEC7 (BioGRID) [PMID 15703304]; SIGLEC9 (BioGRID) [PMID 15703304]; SIRPA (IntAct/BioGRID/HPRD) [PMID 10660565, 10660620]; SKIC8 (BioGRID) [PMID 35938192]; SLAMF6 (IntAct/BioGRID/HPRD) [PMID 11489943]; SMAD3 (IntAct/BioGRID) [PMID 18729074]; SMARCC2 (IntAct/BioGRID) [PMID 31980649]; SOS1 (BioGRID/HPRD) [PMID 8632004]; SPATA2 (HPRD) [PMID 11160222]; SRC (BioGRID/HPRD) [PMID 10871605, 12468645, 14699166]; SRP14 (BioGRID) [PMID 27432908]; SRPK1 (BioGRID) [PMID 28675297]; SRRM1 (BioGRID) [PMID 28675297]; SRSF1 (BioGRID) [PMID 28675297].
PTPN6 interacts with SRSF3 (BioGRID) [PMID 28675297]; SRSF4 (BioGRID) [PMID 28675297]; SRSF5 (BioGRID) [PMID 27432908, 28675297]; SSTR2 (BioGRID/HPRD) [PMID 9305905]; STAT5B (BioGRID/HPRD) [PMID 9211920]; STAT6 (HPRD) [PMID 12791978]; SYK (BioGRID/HPRD) [PMID 10072516, 10747947, 10871605, 34362877]; TFG (IntAct/HPRD) [PMID 15557341]; THEMIS (IntAct) [PMID 25535246]; TLR10 (HPRD) [PMID 16482509]; TMEM62 (IntAct/HPRD) [PMID 16169070]; TNFRSF1A (IntAct/HPRD) [PMID 11786908]; TNFRSF25 (BioGRID) [PMID 28183800]; TRAF3 (BioGRID) [PMID 32779804]; TRAF6 (BioGRID/HPRD) [PMID 14500659, 31942069]; TREML1 (BioGRID/HPRD) [PMID 12393607]; TRIM29 (BioGRID) [PMID 35831314]; TRIP6 (BioGRID) [PMID 26344197]; TUBB4B (HPRD) [PMID 9148918]; TXN (BioGRID) [PMID 19561639]; TYK2 (BioGRID/HPRD) [PMID 7629131]; UBC (BioGRID) [PMID 22366090]; VARS1 (BioGRID) [PMID 26344197]; VAV1 (BioGRID/HPRD) [PMID 8632004]; ZAP70 (BioGRID/HPRD) [PMID 8638162].
PTPN6 interacts with ZRANB1 (BioGRID) [PMID 35944360]; ZRANB2 (BioGRID) [PMID 28675297].